microRNA set: response to hyperoxia (GO:0055093)
Species: Mus musculus
Database: miEAA, GO Annotations indirect mature

microRNAs (10):
- mmu-miR-1192
- mmu-miR-1195
- mmu-miR-21a-5p
- mmu-miR-3065-5p
- mmu-miR-3082-5p
- mmu-miR-3089-5p
- mmu-miR-495-3p
- mmu-miR-668-3p
- mmu-miR-713
- mmu-miR-759
